Organism: Mus musculus
Source: MSigDB 2026.2.Mm, GO cellular component

Members (277):
Oog1 Cdc16 Fbxl12 Klhl28 Zswim5 Pramel26 Cul4b Pramel38 Ddb2 Asb4 Tdpoz4 Dcaf12 Spsb2 Wdr77 Nccrp1 Tdpoz2 Kbtbd7 Fbxo24 Keap1 Rnf7l Pramel53 Arih1 Spopl Pramel46 Klhl23
Pramel21 Spsb3 Cdc20 Klhl24 Cand1 Elobl Fbxw4 Klhl3 Rbx1 Fbxo39 Fbxl15 Ercc8 Socs2 Pramel51 Spopfm2 Cks2 Fbxo22 Fbxo9 Armc5 Fbxo6 Fbxl22 Pramel45 Klhl35 Pramel16 Klhl4
Pef1 Zer1 Fem1b Fbxo2 Pramel33 Cop1 Pramel42 Commd1 Lrrc58 Klhl20 Pramel43 Fbxl19 Pramel5 Tdpoz3 Fbxl8 Wdtc1 Pramel28 Ambra1 Spop Pramel7 Asb9 Pramel1 Kctd2 Rab40b Fbxl13
Fbxl14 Tdpoz8 Klhl38 Kctd17 Anapc13 Cul4a Dcaf5 Vhl Spopfm3 Fbxo48 Skp1 Siah1a Pramel24 Zyg11a Trpc4ap Dcaf15 Dcaf8l Fbxl21 Fbxo42 Cks1b Fbxl5 Fbxo32 Pramel25 Fbxl16 Rhobtb2
Cdkn1b Tnfaip1 Pramel31 Fbxl3 Lrrc41 Fzr1 Cul2 Dcaf4 Klhl9 Cdc27 Asb11 Fbxl7 Fbxw5 Ankrd9 Ddb1 Anapc1 Klhl40 Fbxo46 Rab40c Usp47 Asb16 Fbxl2 Asb14 Socs7 Fbxo27
Fbxo11 Pramel13 Pramel20 Anapc10 Klhl15 Pramel18 Asb18 Lrr1 Dcaf7 Klhl11 Pcmtd1 Pramel11 Klhl32 Klhl29 Aurkaip1 Pramel40 Ipp Kctd5 Fbxl20 Pramel47 Klhl21 Fbxo15 Kdm2b Fbxw11 Depdc5
Fbxo7 Kctd13 Btrc Klhl41 Fbxo31 Cdc23 Klhl26 Lrrc75a Pramel35 Anapc16 Klhl22 Oog2 Pramel30 Ube2s Zyg11b Dcaf13 Kbtbd8 Anapc11 Fbxo4 Fbxw8 Spsb1 Dda1 Trim63 Fbxl9 Amn1
Klhl2 Pramel23 Cul3 Asb7 Spsb4 Dcaf10 Klhl42 Klhl18 Tmem183a Klhl12 Kbtbd13 Zswim6 Pramel14 Anapc7 Klhl30 Trim21 Cul1 Klhl7 Crbn Pramel22 Dcaf17 Katna1 Klhl1 Fbxo3 Ivns1abp
Klhl36 Ccin Fbxo25 Tdpoz5 Rnf7 Pramel12 Dtl Eloc Fbxo45 Dmac2 Zswim4 Fbxl6 Cul7 Skp2 Klhdc1 Ube2c Kbtbd12 Oog3 Glmn Klhl13 Fem1al Cul9 Fbxo44 Pdcd6 Dcaf11
Pramel44 Asb2 Anapc4 Dcaf12l1 Klhdc2 Fbxw7 Dcaf6 Anapc5 Fbxo17 Klhl6 Klhl17 Pramel15 Fbxl4 Pnkp Dcaf12l2 Cacybp Pramel29 Fbxl17 Gan Cul5 Kctd10 Mad2l2 Klhdc10 Dcaf8 Pramel41
Pramel32 Enc1 Fbh1 Klhl8 Cdc20b Dcaf1 Ccnf Arih2 Klhdc3 Pramel19 Asb17 Det1 Anapc15 Fem1c Klhl10 Kbtbd3 Elob Anapc2 Fem1a Lztr1 Appbp2 Tdpoz1 Zswim8 Kbtbd6 Klhl25
Kbtbd2 Cdc26

Set: GOCC_CULLIN_RING_UBIQUITIN_LIGASE_COMPLEX
cullin-RING ubiquitin ligase complex
Exact source: GO:0031461
